negative regulation of telomere capping
Homo sapiens, Harmonizome dataset GO Biological Process Annotations 2023

Link: http://amigo.geneontology.org/amigo/term/GO_1904354
Set type: biological process
Association: gene-biological process associations from curated gene annotations
Measurement: association by literature curation

Genes (7):
- SMG6 (SMG6 nonsense mediated mRNA decay factor)
- NBN (nibrin)
- ERCC4 (ERCC excision repair 4, endonuclease catalytic subunit)
- ATM (ATM serine/threonine kinase)
- TERF2 (telomeric repeat binding factor 2)
- ERCC1 (ERCC excision repair 1, endonuclease non-catalytic subunit)
- RAD50 (RAD50 double strand break repair protein)
